Phenotype: sensitive to polypeptone
Species: Schizosaccharomyces pombe
Database: PomBase single-locus phenotype annotations
Description: A phenotype observed in the vegetative growth phase of the life cycle in which cells show increased sensitivity to polypeptone. Cells stop growing (and may die) at a concentration of polypeptone that allows wild type cells to grow. Polypeptone is a mixture of peptones made up of equal parts of pancreatic digest of casein and peptic digest of animal used in media.
Identifier: FYPO:0002865
Synonyms: hypersensitive to polypeptone; sensitive to polypeptone during vegetative growth
Parent terms: is a increased sensitivity to chemical during vegetative growth

Genes whose perturbation gives this phenotype (5):
- ura1 (bifunctional carbamoyl-phosphate synthase/aspartate carbamoyltransferase Ura1): ura1delta (deletion, cell growth assay) PMID:28345447
- ura2 (dihydroorotase Ura2): ura2delta (deletion, cell growth assay) PMID:28345447
- ura3 (dihydroorotate dehydrogenase): ura3delta (deletion, cell growth assay) PMID:28345447
- ura4 (orotidine 5'-phosphate decarboxylase Ura4): ura4delta (deletion, cell growth assay) PMID:23555823; ura4delta (deletion, cell growth assay) PMID:28345447
- ura5 (orotate phosphoribosyltransferase Ura5): ura5delta (deletion, cell growth assay) PMID:28345447
